response to aldosterone
Mus musculus, Gene Ontology annotations

Any process that results in a change in state or activity of a cell or an organism (in terms of movement, secretion, enzyme production, gene expression, etc.) as a result of an aldosterone stimulus.

Identifier: GO:1904044
Parent terms: is a response to mineralocorticoid; is a response to alcohol; is a response to ketone
Child terms with annotated genes: cellular response to aldosterone (6)
Aspect: biological process
Evidence codes: IDA direct assay; IEA electronic annotation; IGI genetic interaction

Genes annotated directly (3):
- Wnk4 (WNK lysine deficient protein kinase 4): involved in, IGI with Stk39 PMID:24039833
- Stk39 (serine/threonine kinase 39): involved in, IGI with Wnk4 PMID:24039833
- Slc12a3 (solute carrier family 12, member 3): involved in, IDA PMID:19690383

Genes annotated directly: involved in, IEA (7):
Rpl27, Card9, Cybb, Crh, Cyba, Pf4, Inhba

Further genes annotated to more specific terms (6):
Hcn2, Nr3c2, Scnn1a, Scnn1b, Scnn1g, Sgk1
